embryonic body morphogenesis
Caenorhabditis elegans, Gene Ontology annotations

The process in which the anatomical structures of the embryonic soma are generated and organized.

Identifier: GO:0010172
Parent terms: is a body morphogenesis; is a embryonic morphogenesis
Child terms with annotated genes: striated muscle contraction involved in embryonic body morphogenesis (1); basement membrane assembly involved in embryonic body morphogenesis (1)
Aspect: biological process
Evidence codes: IGI genetic interaction; IMP mutant phenotype

Genes annotated directly (36):
- ddx-23 (putative ATP-dependent RNA helicase DDX23): involved in, IMP PMID:18729217
- hmp-2 (Armadillo/beta-catenin-like repeat protein;Beta-catenin-like protein hmp-2): involved in, IMP PMID:9531567
- spc-1 (Spectrin alpha chain): involved in, IMP PMID:10811831
- vha-17 (V-type proton ATPase subunit e): involved in, IMP PMID:15866168
- nob-1 (Homeobox protein nob-1): involved in, IMP PMID:10781051
- mab-20 (Semaphorin-2A): involved in, IMP PMID:10648234
- mrck-1 (Serine/threonine-protein kinase mrck-1;non-specific serine/threonine protein kinase): involved in, IGI with let-502 PMID:19675126
- unc-70 (Spectrin beta chain): involved in, IGI with sma-1 PMID:10811831
- uaf-1 (Splicing factor U2AF 65 kDa subunit): involved in, IMP PMID:18729217
- fhod-1 (FH1/FH2 domain-containing protein 3;FH1/FH2 domain-containing protein 3-like;Formin HOmology Domain): involved in, IMP PMID:24778933
- sma-1 (Spectrin beta chain): involved in, IMP PMID:10811831
- ced-10 (Ras-related protein ced-10): involved in, IMP PMID:16204220
- pxn-2 (Peroxidasin homolog pxn-2): involved in, IMP PMID:20876652
- mog-4 (putative pre-mRNA-splicing factor ATP-dependent RNA helicase mog-4): involved in, IMP PMID:18729217
- sym-2 (RNA-binding protein sym-2;RRM domain-containing protein): involved in, IGI with mec-8 PMID:10471705; IGI with mec-8 PMID:15579686
- jac-1 (Fibronectin type-III domain-containing protein;Juxtamembrane domain-associated catenin): involved in, IGI with hmp-1 PMID:12847081
- gex-3 (Membrane-associated protein gex-3): involved in, IMP PMID:11877381
- tbx-8 (T-box transcription factor tbx-8): involved in, IMP PMID:15066124
- pak-1 (Serine/threonine-protein kinase pak-1): involved in, IGI with let-502 PMID:19675126
- gex-2 (Cytoplasmic FMR1-interacting protein homolog): involved in, IMP PMID:11877381
- ptp-3 (Tyrosine-protein phosphatase Lar-like;protein-tyrosine-phosphatase): involved in, IMP PMID:11959824
- eff-1 (Protein kinase domain-containing protein): involved in, IMP PMID:11879640
- wip-1 (WH2 domain-containing protein): involved in, IMP PMID:16378591
- mlc-4 (Myosin regulatory light chain): involved in, IMP PMID:10427096; IMP PMID:19675126
- let-502 (Rho-associated protein kinase let-502): involved in, IGI with pak-1 PMID:19675126; IGI with mrck-1 PMID:19675126; IMP PMID:19675126
- mog-5 (putative pre-mRNA-splicing factor ATP-dependent RNA helicase mog-5): involved in, IMP PMID:18729217
- vab-1 (Ephrin receptor 1): involved in, IMP PMID:9506518
- wrm-1 (Armadillo repeat-containing protein wrm-1): involved in, IMP PMID:9288750
- vab-23 (C4H2-type domain-containing protein): involved in, IMP PMID:19799893
- dpy-18 (Prolyl 4-hydroxylase subunit alpha-1): involved in, IGI with ten-1 PMID:21795395
- ceh-16 (Homeobox protein engrailed-like ceh-16): involved in, IMP PMID:15659483
- ten-1 (EGF-like domain-containing protein;Teneurin-1;Tox-GHH domain-containing protein): involved in, IGI with dpy-18 PMID:21795395
- mel-11 (cGMP-dependent protein kinase interacting domain-containing protein): involved in, IMP PMID:19675126
- tbx-9 (T-box transcription factor tbx-9): involved in, IMP PMID:15066124
- frk-1 (Fer-related kinase 1): involved in, IMP PMID:15958510
- hmp-1 (Alpha-catenin-like protein hmp-1;Vinculin): involved in, IMP PMID:12847081; IMP PMID:9531567

Further genes annotated to more specific terms (1):
- ccb-1 (Guanylate kinase/L-type calcium channel beta subunit domain-containing protein)
